ZNF551 (zinc finger protein 551)
Homo sapiens, ChEA3 tissue library, pancreas

Content: genes co-expressed with the factor in samples of this tissue

Co-expressed genes (300):
ZNF544, POMK, ZNF813, ZNF587B, ZNF417, ZNF776, ZNF525, ZNF543, ZNF557, ZNF586, ZNF850, ZNF329, SENP5, ZNF765, ZNF701, ZNF772, ZNF808, NOL9, ZNF283, ULK4, H4C5, ZNF124, ZRANB3, TULP4, ZNF264,
METTL2B, TPM3P9, ZNF347, ZBTB37, CEP97, ZNF431, ZNF101, PUS7L, MTPAP, GUSBP1, ZNF440, ZNF778, ZNF419, RIMBP3C, ZNF548, RPP14, AFG2A, ZNF8, USP37, TOR1AIP2, ZNF35, CEP89, SLC25A16, ZNF611, TIMM23B,
QTRT2, KLHL11, DDX19A, ZNF225, METTL6, MDM4, WDR73, IRGQ, ZNF766, ZNF644, ZNF460, ZNF530, ZNF814, PCNX4, ZNF549, ZNF451, ZNF134, ZNF829, SFXN2, ZNF527, SLC60A2, ZNF587, PLCD4, ZNF528, SLC51A,
RNFT2, ZNF426, MGA, SMG1P3, BIRC6, ZNF675, TUBGCP5, ZNF430, H4C16, CEP78, TAF8, RPGRIP1L, DIS3L, ATP6V0A2, SMG1P1, ZNF714, ZC3H14, AP4S1, ZNF674, ZSCAN25, SHPRH, PARGP1, ADGRD2, ZNF844, SLC25A51,
TTPAL, TYW5, MPHOSPH9, NSD1, H2BC6, ZNF121, THOC5, GK5, ZNF480, LRIG2, CCDC150, ZNF799, ZNF552, PMS2CL, HAUS2, SFT2D2, ZNF483, ODCP, XPNPEP3, CDK13, ST8SIA1, HRNR, ZNF250, ZNF484, FLVCR1,
ZNF773, ZNF669, SCAI, ZNF28, MAPKAPK5, ESYT3, SAMD15, S100PBP, ZNF8-ERVK3-1, DCAF16, RP11-81M19.1, KANSL1L, ZNF3, ATR, TSEN2, PCBD2, ZNF141, ZNF154, H2BC8, SMG1P5, H2BC18, KIF6, GPALPP1, LCLAT1, PLCG2,
USP33, ZNF665, XRCC2, TAF1D, GMEB1, ZNF274, RAD51D, MTARC1, ZNF439, AGO3, MTCO2P25, CC2D2A, PWWP2AP1, UBE3A, ZFYVE26, OPA3, RGPD8, BCLAF1, DFFB, EXOSC6, DNAL1, GU182352.1, FEM1A, TMEM45A, PCDHGA8,
NOCT, GTF2H2, ZNF713, EFCAB6, H4C4, ZNF805, ZNF383, TNRC18P1, AMD1P4, OR1S2, LRRC57, LIN7C, SAPCD2P1, ANKRD36BP2, TMEM116, ZNF638, SLC1A6, METTL8, ZNF91, ZNF418, INPP5B, B3GALNT2, SYDE2, NEDD4, ARHGAP5,
TSPY4, PNPT1, TTN, VTI1A, NMNAT1, CDK5RAP1, AP004290.1, NDUFB8P1, AC017081.1, AC017081.3, SLC9A7, ZNF788P, GINS3, BLTP3A, ELF2, RBM15, SLC30A4, MORN1, CCDC30, MTO1, MTRNR2L1, HECTD1, CEP192, PCF11, TRUB2,
NVL, HPS5, ALDH8A1, MMS22L, FAM241A, RBM39, ZNF529, MORC4, PPARGC1B, ERCC6L2, CDC42EP3P1, ZNF490, WNK3, MTRNR2L10, NPHP1, ABHD1, ZNF407, GLRX5, CFAP74, TMEM192, PPP1R9A, TRIM59, DIS3, ZNF736, ATXN3,
RP11-15B24.5, KIAA0586, NEU3, AC010141.6, ZNF620, PDE6A, ZNF793, ASB3, SLF2, L2HGDH, SYNE3, KRT77, ZNF649, ZNF280D, SACK1A, MYO9A, ZNF554, LRRC74B, UNC13C, ZBED6, PANK2, KAT7, SDE2, MIPOL1, COX18,
NUBPL, TRMT44, NBEAL1, SMU1, RP1-34B20.21, FECHP1, RBM28, TCTN2, ARL17A, GTF2IP7, HAPSTR1, ZNF624, LDHAL6CP, MICA, ZNF233, FAM197Y6, DZANK1, CSKMT, BLOC1S6, ZNF570, IFT81, TIGD1, FAM111B, FAM169A, ZNF573
